Organism: Homo sapiens
Source: Harmonizome dataset DisGeNET Gene-Disease Associations
Set type: disease
Association: gene-disease associations curated from genetic association studies
Measurement: genetic association by data aggregation from genome-wide association and other genetic association studies

Genes (1281):
AKT1 FUNDC1 SERPINA7 NOD1 PAGR1 RAPGEF3 GPRC5A GDNF DEFB4A PIK3CG WNT4 IL17F CXCL8 CAV1 AZGP1 ROM1 RHOQ TUFM GALC MAPK13 SLC16A4 PCBP2 SLC11A1 ASAP2 LTB4R
IL11 KNG1 ZNF208 SMPD1 SOX9 BPIFB1 PRKN NRG1 TNFRSF1B SIGLEC14 TGFBR3 RNASEH2A CXCL10 HOXA10 ANPEP ARSB PITX3 SORD CDC6 IL17RC TNNI3 CTLA4 ALPP SRR CYP2B6
CXCL2 DBP IL37 MAML3 CCN1 CSF2 IGFBP3 H2BC12L PON1 TERT STAT4 LOX FGL2 RBMS3 ANXA5 NOS2 TM9SF4 MECOM CDKN1C TNRC6A PTPA CD1A FOXO3 DDIT3 SNTG2
TPT1 KCNK1 IKBKG SVIL NR4A3 PELI1 MRC1 SPAM1 SFTPA1 THSD4 AZU1 HBEGF MPO DAB2IP DUOX1 C3AR1 CPAP EIF2AK3 IFNG HOXA3 MMP28 PSORS1C1 TP53BP1 COL6A2 LOC102724560
MYO1E CFDP1 FOSB TMEM254 CFH KLF2 LYSMD4 GADL1 YY1AP1 STS STPG4 CTH CCL13 NLN CFLAR LTA BRD4 HSF2BP TNFRSF8 TGFB2 GPR15 CYP2A6 KLF5 ELN NUP62
HLA-DPA1 ADA DUSP6 PTX3 CTSD MAPK9 IL9 FAS IFNL1 FBXO32 TRPV2 FOXA2 FBLN5 SPARC WASF2 PLA2G10 NT5DC1 ZNF410 DLL1 HSD11B1 HMOX1 PRNP CYBB AKAP5 TREM1
MAPK14 SOAT1 GALNS GCG COL1A1 SUMF1 CSF3 CTSS GAB2 SMIM31 ACKR5 CCDC91 AREG CYS1 MUC4 APCS CCR6 BTAF1 ISG20 SELP SLC6A4 KRT18 TUG1 DECR1 HSPD1
MUC5AC IL10 NPNT BAMBI FAIM2 CUL4A ARHGAP42 MMRN1 TSPYL4 HOXA9 AEBP1 SERPINE2 ATG16L1 CD200R1 TLR6 IL17A TWIST1 IL31RA GLP1R ADCY2 PDZD2 CSMD1 ZFP36 RHOA AGT
CAP1 XDH STAR JUN P2RY2 PTPN6 CYP2E1 TNFRSF9 RNF19A KL CHRNA7 HOXA6 ADIPOR1 P2RX4 TNS1 BDNF SP1 PDE4B SAR1B EGF DCTN4 SYCP2L SQSTM1 SERPING1 PPARG
COL6A1 NOTCH3 GLA SOD3 FOLH1 DIO1 EEFSEC FN1 DNER ZBTB38 PPP1R2C IGF1 IKZF1 TNF F2R GALNT13 CXCL16 IL17D PARP9 CCNE1 WNK1 ABTB3 FPR1 MARCHF8 WDR5
SARDH ADORA2B NTF3 FOSL1 SLCO6A1 ADRB1 CLCA1 HSPA14 ASAP1 IRF3 TMEM219 IL17RA IKBKE DCN MFAP4 IL6 ADAM33 NAT2 DNAAF4 PPRC1 MT-CO1 TIMP1 MMP8 CCNL2 IFIT1
CASP3 WIPF1 ITGAM ITGAL LOC102724334 IL21 COX8A TLR9 FASLG FCGR1A MTOR SARM1 INTS1 HYKK CD274 SLC2A1 MUC16 EHMT1 INSRR KLHL7 GSTK1 TOX2 AFAP1L2 FZD4 PRKCB
SCGB1A1 KCNJ2 AMZ1 OGG1 ACSS2 NLRX1 ARVCF DPP6 CXCR6 P2RX3 PIGR NKX2-1 RORC CXCL13 VIP IL7 PCM1 MUC6 HDAC7 GLB1 RPS3 KLF6 CD8A EDNRB MIF
GHRL AHCY FOS DNASE1 CALCR GCLC TLR2 KDR SIGLEC8 SETD2 TUSC2 CA2 RIT1 PTGDS TNFSF8 HTR2B CEL UROD PPIA CALR MAPK7 FBXL7 CXCL1 MSI1 MFHAS1
KLRC4-KLRK1 GRAP2 MFGE8 IFNA13 CNTN4 PTPN1 CRP SMAD3 CD69 HJURP ESR2 RNF150 CDX2 MUC5B NPPB MMP7 HPGDS PTEN TSPAN14 SLC35F3 NELL1 CYFIP2 ADAMTS13 CXCR2 KMT2A
S100A4 TGFB3 MTPAP HBE1 MMP14 IL12B FEV CYBA HAL FGF23 SLC1A5 NCF2 CHRNA1 TAFA2 CHRNA3 CYP1B1 VDR MTCL1 NUP42 SPPL2C CD74 CHIT1 SP3 CIB2 KLF15
CUL9 HSPB2 PINK1 CHRNA5 MCL1 TSHZ3 LILRB1 IL22 PLAU MKS1 RNPEP ADAM8 SIRT3 CRK MMP2 MDK TNC PPP1R15A IFIH1 FAM13A WNT3A SAA2 FOXC1 SFTPB NOTCH2
CALCA FGFR1 KRAS ACOT7 LRMDA NTM GTF2H1 APOM ADAMTS19 OMP GPR65 CYP2A7 ITGB3 TNNT1 SPHK1 GSTM2 PDCD1 GPER1 GRIK2 SMAD7 INPP5D TNFRSF11B NRAS TBK1 AMFR
MFN2 AHR KRT19 ABCC1 LTBP4 MBD2 TNFRSF10C FGD6 LPO TRPC6 SRC NLRP1 BID FGF13 ACTB INTS12 JAK3 PCNA GDF15 XRCC5 IL23A MCRS1 RIPK2 ADGRV1 BNC2
SETD7 IL16 P2RX2 NOS3 C4BPB ACE IL33R ITGB8 SMAD4 FTO GM2A HLA-A IL6R ITGA5 CAT HYAL1 IMPACT HSBP1 BMP4 DDX3Y JMJD1C PDE7A FGF2 ROBO2 BPIFA1
FABP5 ARSA CHRNB4 ORMDL3 CASP12 CAMK1D SH2B1 TNPO1 RRM1 SLC25A20 DMWD SLC52A1 CXCR1 PRKCZ HIF1A AHSG GSR UBR3 MAPK1 DBH SIRT6 SYT1 BMPR2 IL32 ATF3
ELK3 TESK2 SUV39H1 ERCC1 HLA-DPB1 TBX1 NR2C2 STC2 TRPC1 CYP1A2 MYDGF CXCR3 FSD1 PTGS2 SFTPD CSE1L IL10RA P2RX6 NHS SDHAF3 S1PR5 KIT NFE2L2 BECN1 ULK1
FKBP5 PXDN BAX DHRS2 CTSG YWHAZ IL17C NOD2 ARHGAP12 LAMA1 PIR ABCA4 TLR7 CSTB POTEM TRIM63 SCLT1 FPR2 SRF ITPK1 RPS6KA5 NR3C2 HSPA1A CD33 PLEKHM3
MBL2 TXN PRKAG2 REG3A GYPA CD163 CST3 THRA BCAS3 FES CES2 CPOX CCR7 HSPA1B HLA-DRB3 DVL3 POFUT1 KEAP1 EGR1 RIGI S100A8 SOX6 RSPH6A MARK2 HOXA5
FGL1 NQO1 DNM1L FLNA MYOG CHI3L1 SGF29 CD96 OR6F1 PLA2G2D MTA2 GZMB APP EFCAB5 KRT34 MGMT PGF TRPV1 IL13 MMP3 SOD1 NOX4 AHSA1 IL27 TNFRSF4
FDPS LTC4S LEP PHLPP2 ELAVL2 PLB1 PTCH1 IRF7 LTB TFAM TFPI CD38 ACTG2 SYN3 NRL TULP3 ATP2C2 FOXO1 HDAC9 MMS22L GTF2I CD1C CASP8 UGCG HOXA7
EDN1 TRPC3 ADO HAS2 EPAS1 MYD88 CFTR BTBD9 GLRX ESAM COL1A2 PAPOLA GSTM1 GRIK4 MIA SLC26A4 NWD1 ABLIM2 GAD1 SMN1 CD86 PLA2G2A DEFB4B GSK3B BMP6
PDSS2 ACTG1 SMUG1 CCL11 GSTO2 CHRM2 CD81 CCR5 C4A SLC22A12 CD80 EPO SPX ZC4H2 SPINT1 NFATC3 ADAM17 PITPNA CDKN1B SEC24C ATF4 KRT7 TM7SF2 VIPR1 PPIC
ROBO3 RELA TPP1 KLHL32 PIK3CA POTEF VIM SGCD COL4A3 WASF1 SET CFAP100 CRACR2B FGF10 NOS1 BCL2 BCHE COMT EPHB1 GYPE JUNB ADORA2A MAT2B HNRNPD DEFA1
ALDH2 VGLL4 DIO2 ABHD2 HOOK2 PIM3 ICAM1 TOP2B KCNG4 CKMT1B CDH11 PIM2 C1GALT1 KLK6 KLK1 SERPINA3 IRAK4 KLK15 ETS2 KCNK3 KCNMA1 CYP3A5 GOT2 NCF1 IRAK1
HDLBP FBL DSP CHRNA4 PTPRC SIRT2 ARFGEF3 BPI CYFIP1 WDHD1 FHL1 LAYN STAT5B TAF1 EML4 AIM2 SLMAP EZR GSTO1 MMP9 MTRR RARB NR3C1 SFRP5 ARMC2
MAS1 PLA2G1B IL13RA1 CCR8 FOXP3 ACTBL2 ADIPOR2 ITGA2B MAP3K19 CYP1A1 GPX4 PDE4D CCL18 PACC1 BTC MSR1 ABCB1 HSD17B6 P2RX5 PTGS1 HP LAMP1 SAGE1 ATXN7L1 MSC
NOTCH1 DDX1 PNPT1 HSPB3 IDS STAT1 HIRA ALB CIRBP VCP CHERP FGF7 HCK HMGB1 MOK RNF5 SATB1 GSS CCDC69 AQP4 LIF TACSTD2 GYPB SCFD2 CXCL3
MAP3K7 EPHX1 ASCC1 TAC1 MYCN TXNRD1 LBP VCAN MCAM NNT ZDHHC18 CCN2 NGF CDH13 CNR2 PKD2L1 AGER GDAP1 GATA4 SMCP HDAC2 CTSE HGF GP1BB IL1RN
PIK3CB TLR8 TXNRD3 SELL SLC6A8 CELSR1 SMS TACR2 FAM227B ROS1 RERE SLBP CTNNB1 GLIS3 NR1I2 ADRB2 DEFB1 RECK TET2 DOT1L FBLN1 HSPB1 HOXA13 ANGPT1 TREM2
GSTCD IL18R1 HHIP KLKB1 GDF11 ISYNA1 HTR4 PLXNA2 TPR JAK1 BMPR1A GPX1 POSTN MFAP2 SIGLEC9 DPP4 GZMA EPHB2 STAT6 RSRC1 BMF ROMO1 CHUK HOXA4 SGCA
HSPA2 CD207 MAGT1 EPHX2 CTSL TNXB GCLM IL33 ANGPT2 LCN2 MME ITGB2 COX5A CREBBP USP24 CLEC7A COMMD10 CCL22 ELANE SLPI ACP3 SOD2 FGFR4 SMN2 VEGFA
SDC4 S1PR2 RARRES2 ATP6V1D ANXA11 GORASP1 PCDH9 FKBP4 ACLY BICD1 PPIG IL5RA CYBC1 YBX1 ZNF692 VTN CCL28 PCDH15 ERBB3 JUND CFAP97 CASZ1 GSTT1 SAA1 PLAT
PLCE1 PARP1 TGFB1 BSG CBS HMGA2 NCF4 CD47 CASP1 DHCR24 TLR3 CD5L ALOX15 IL2RA UFD1 YAP1 STN1 SFRP2 SLC6A2 MUC2 PLAUR ADAMTSL3 MYCBP2 TNNT2 CX3CL1
A2M IFNA1 CEACAM5 CYP7B1 ALPI SGSH CD200 ABCB6 DEPTOR CCL24 ELP3 CIP2A SEMA6A CD46 F10 PARK7 CCL1 NOL4L F2RL1 MICAL3 CRX ADM ORAI3 KHDRBS1 DLG2
SLC1A7 CFHR1 IL1A ARHGEF38 CARM1 HTR2A WNT1 TSLP ASTN2 RNASE3 IL15 ITGA1 MBTPS1 PTH CRYGC LMNB1 TSPO DUOX2 MERTK HAMP CD40 PTPN22 RSAD2 CDYL MSTN
CCL20 EBI3 HDAC3 BTBD8 TBX4 TCF4 LRP5 PLA2G4C CAD PKN2 TP53 ANXA1 CLDN5 MYH7 LGALS9 REN CD83 PGAM5 GC TRPM8 ALK IL1B P2RX7 MEF2D OAT
CD63 FHL5 ZFPM2 CD14 STAT3 ABCA1 CP LEPR ADIPOQ CXCL14 ENTPD1 DOCK1 IFNL2 IFNL3 CD34 NFKBIB MGP SPP1 PPARGC1A SERPINE1 IL18 HSPA1L GH1 STAM2 NLRP3
CFAP221 SLIT2 SYNPO2L CD1D RAB4B VWF PDAP1 SFTPA2 ZKSCAN1 FSD1L ACHE HEBP1 PRTN3 CCL2 DCDC2 SERPINA1 TAFAZZIN AGPAT3 HCRT MMP12 CCL5 APOA1 HERC1 PIK3CD CDH3
IL4 HOXA11 ACCS OPN1SW MTHFD1 GSN SOCS5 CDK6 PIM1 MLXIP ZGLP1 XRCC1 SGPL1 GABPA CD68 KRT5 BNIP3 SMAD2 CASP4 FUT8 MAP3K5 ATG7 MMP1 GULP1 IGFBP7
WAS AMOTL1 WNT5A EGFR GAST CD28 GSTP1 PID1 P2RY1 TRPV4 SMPD3 TBC1D9 SH2D1A SIRT1 PLA2G15 CXCL11 C5AR1 HEY1 SLC27A5 SRA1 EIF1 EIF4EBP1 CCND1 PDGFRB ADGRG6
SCAF1 IFNB1 SFTPC TPSG1 IL1RAP PAH FBXO38 HMGA1 SOX5 TIMP4 IL5 AQP5 MOCOS WNT10B DMD WDR20 IL23R STAT5A ANO1 IL2 YTHDC1 SOCS3 MYC CDKN2A CCR2
MAGI2 RPGR P2RX1 PTAFR PLAAT4 PAK2 RNF220 TIMP2 RORA TEAD4 CXCL5 PPP4R4 CH25H BEST1 CS TFEB HSPA4 NT5E GPX3 MEFV PRKCD GHSR SPAG16 MT-CO2 SCARB1
PLXNA4 SDHB DNAJC5 ADCY5 NFKB1 CHRM3 CSTA BMP8A MRPS30 MARCO SLC2A4 HDAC5 MAVS PPARA SNAI1 MAP1B ARHGEF7 PDE4A MIP ADAM19 YY1 CAMP HOXA1 NR4A1 MUC1
HLA-B BTBD1 HDAC4 MIB1 SESN2 FLT1 CCL3 NRP1 ITGAV DAPK1 S100A9 TLR4 SMAD6 AZIN2 AIMP2 ATP2A2 KLRK1 IL15RA S100A5 RREB1 SPDEF AKAP12 COL11A1 IAPP MYO1D
IL12A MAPK3 POLDIP2 DIO3 ITGB5 IREB2 CEP70 RHOD MYLIP UCN3 MAPK8 LGALS3 MSX1 SLC30A10 ADAM9 FURIN SDS TNFRSF1A EGLN2 IL25 CDC123 APEX1 PECAM1 SLC52A2 RBM8A
DENND2D DNAH5 PI3 C1orf185 IL26 AOC3

Gene set: Chronic Obstructive Airway Disease
Link: https://www.disgenet.org/browser/0/1/0/C0024117
